Organism: Homo sapiens
Source: GenCC gene-disease validity submissions

Genes (1):
- DSCAML1 (DS cell adhesion molecule like 1): limited (autosomal recessive, Ambry Genetics)

Disease: motor neuron disorder
Identifier: MONDO:0020128
